# RP11-509J21.1

Organism: Homo sapiens
Source: miEAA, NPInter mature

microRNAs (13):
- hsa-miR-135b-5p
- hsa-miR-140-3p
- hsa-miR-145-3p
- hsa-miR-199a-5p
- hsa-miR-199b-5p
- hsa-miR-216a-3p
- hsa-miR-29a-5p
- hsa-miR-29b-2-5p
- hsa-miR-371a-3p
- hsa-miR-376a-3p
- hsa-miR-376b-3p
- hsa-miR-5195-3p
- hsa-miR-532-3p
